# Feingold syndrome

Organism: Xenopus tropicalis
Source: Alliance of Genome Resources disease annotations
Evidence codes: IEA electronic annotation

A syndrome characterized by variable combinations of microcephaly, limb malformations, esophageal and duodenal atresias, and learning disability/mental retardation.

Associated genes (1):
- mycn (MYCN proto-oncogene, bHLH transcription factor): implicated via orthology, IEA based on MYCN (Hsa)

Identifier: DOID:0060464
Synonyms: Brunner Winter syndrome; digital anomalies with short palpebral fissures and atresia of esophagus or duodenum; FGLDS; microcephaly and digital abnormalities with normal intelligence; microcephaly-digital anomalies-normal intelligence syndrome; Microcephaly, Mental Retardation, and Tracheoesophageal Fistula Syndrome
Parent terms: is a autosomal dominant disease; is a intellectual disability; is a microcephaly; is a syndrome; is a Congenital Limb Deformities; is a Tracheoesophageal Fistula
